Drugs and their targets in the Therapeutic Target Database (DSigDB)
Organism: Homo sapiens

PROCATEROL: agonist of ADRB2; drug s of ADRB2
Milveterol hydrochloride: agonist of ADRB2; drug s of ADRB2
PIRBUTEROL: agonist of ADRB2; drug s of ADRB2
metaproterenol: agonist of ADRB2; drug s of ADRB2
2-fluoronorepinehprine: inhibitor of ADRB2
AC1LELZ5: antagonist of ADRB2
salmeterol xinafoate: agonist of ADRB2; drug s of ADRB2
AGN-PC-0BEOR8: agonist of ADRB2; drug s of ADRB2
fenoterol: agonist of ADRB2; drug s of ADRB2
Glycopyrrolate / indacaterol: agonist of ADRB2; drug s of ADRB2
AC1OCEM5: agonist of ADRB2
OLODATEROL: drug s of ADRB2
Carmoterol hydrochloride: agonist of ADRB2; drug s of ADRB2
Vilanterol: drug s of ADRB2
Levosalbutamol: antagonist of ADRB2
clenbuterol: agonist of ADRB2; drug s of ADRB2
threo isoleucyl thiazolidide, 1: agonist of ADRB2; drug s of ADRB2
Salbutamol: agonist of ADRB2; drug s of ADRB2
terbutaline: agonist of ADRB2; drug s of ADRB2
Indacaterol: agonist of ADRB2; drug s of ADRB2
Salbutamol sulfate: agonist of ADRB2; drug s of ADRB2
Salmeterol: agonist of ADRB2; drug s of ADRB2
Fluticaps (TN): agonist of ADRB2; drug s of ADRB2
Bambuterol: agonist of ADRB2; drug s of ADRB2
ICI-118551: antagonist of ADRB2; inhibitor of ADRB2, ADORA3
UNII-PDQ3ME68U3: agonist of ADRB3; drug s of ADRB3
Trimetoquinol: agonist of ADRB3
Zeneca ZD7114: agonist of ADRB3
SM 11044: agonist of ADRB3
Talibegron hydrochloride: agonist of ADRB3
BRL 37344: agonist of ADRB3
BMS-196085: inhibitor of ADRB3
SureCN364457: agonist of ADRB3; drug s of ADRB3
Mirabegron: drug s of ADRB3
UNII-GU14FR8D4A: agonist of ADRB3; drug s of ADRB3
AGN-PC-0JRCXT: agonist of ADRB3; drug s of ADRB3
(+/-)-CGP-12177A: agonist of ADRB3
Brl 26830: agonist of ADRB3
Carazolol: agonist of ADRB3
CHEMBL37989: inhibitor of ADRB3, ADRB1
